Organism: Homo sapiens
Source: Probes & Drugs

Targets (7):
- BPTF (bromodomain PHD finger transcription factor): inhibitor; biochemical pActivity 7.25; cellular pActivity 7.8
- HRH3 (histamine receptor H3): biochemical pActivity 5.4
- DRD3 (dopamine receptor D3): biochemical pActivity 5.46
- ADORA3 (adenosine A3 receptor): biochemical pActivity 5.31
- CECR2 (CECR2 histone acetyl-lysine reader): biochemical pActivity 7.18
- KAT2B (lysine acetyltransferase 2B): biochemical pActivity 7.13
- KAT2A (lysine acetyltransferase 2A): biochemical pActivity 7.21

Compound: NVS-BPTF-1
